Organism: Nakaseomyces glabratus CBS 138
Source: Gene Ontology annotations
Aspect: cellular component
Evidence codes: IEA electronic annotation

Genes annotated directly (2):
- CAGL0I04576g: part of, IEA
- CAGL0J02618g: part of, IEA

GO term: anaphase-promoting complex
A ubiquitin ligase complex that degrades mitotic cyclins and anaphase inhibitory protein, thereby triggering sister chromatid separation and exit from mitosis. Substrate recognition by APC occurs through degradation signals, the most common of which is termed the Dbox degradation motif, originally discovered in cyclin B.
Identifier: GO:0005680
Synonyms: anaphase promoting complex; cyclosome
Parent terms: is a nuclear ubiquitin ligase complex; is a cullin-RING ubiquitin ligase complex
